Organism: Bos taurus
Source: Gene Ontology annotations
Aspect: cellular component
Evidence codes: IEA electronic annotation; ISS sequence or structural similarity

Genes annotated directly (5):
- CLDN15 (claudin 15): located in, IEA; ISS
- CLDN16 (claudin 16): located in, ISS; IEA
- CLDN2 (claudin 2): located in, ISS
- CRB3 (crumbs cell polarity complex component 3): is active in, IEA
- MAGI3 (membrane associated guanylate kinase, WW and PDZ domain containing 3): is active in, IEA

Genes annotated directly: located in, IEA (20):
- A0A3Q1M3R3
- ACTB (actin beta)
- CLDN1 (claudin 1)
- CLDN11 (claudin 11)
- CLDN17 (claudin 17)
- CLDN18 (claudin 18)
- CLDN19 (claudin 19)
- CLDN25 (claudin 25)
- CLDN3 (claudin 3)
- CLDN4 (claudin 4)
- F11R (F11 receptor)
- GJA1
- ILDR1 (immunoglobulin like domain containing receptor 1)
- ILDR2 (immunoglobulin like domain containing receptor 2)
- LSR (lipolysis stimulated lipoprotein receptor)
- LUZP1 (leucine zipper protein 1)
- MAP3K1 (mitogen-activated protein kinase kinase kinase 1)
- PATJ (PATJ crumbs cell polarity complex component)
- WWTR1 (WW domain containing transcription regulator 1)
- YAP1 (Yes1 associated transcriptional regulator)

Further genes annotated to more specific terms (76):
- ACTN1 (actinin alpha 1)
- AMOT (angiomotin)
- AMOTL1 (angiomotin like 1)
- AMOTL2 (angiomotin like 2)
- ANK3 (ankyrin 3)
- ARHGAP17 (Rho GTPase activating protein 17)
- ARHGEF2 (Rho/Rac guanine nucleotide exchange factor 2)
- ASH1L (ASH1 like histone lysine methyltransferase)
- CCDC85C (coiled-coil domain containing 85C)
- CDH5 (cadherin 5)
- CGN (cingulin)
- CGNL1 (cingulin like 1)
- CLDN10 (claudin 10)
- CLDN12 (claudin 12)
- CLDN14 (claudin 14)
- CLDN20 (claudin 20)
- CLDN23 (claudin 23)
- CLDN34 (claudin 34)
- CLDN5 (claudin 5)
- CLDN6 (claudin 6)
- CLDN7 (claudin 7)
- CLDN8 (claudin 8)
- CLDN9 (claudin 9)
- CLMP (CXADR like membrane protein)
- CXADR (CXADR Ig-like cell adhesion molecule)
- CYTH1 (cytohesin 1)
- E1BHK4
- ECT2 (epithelial cell transforming 2)
- EPCAM (epithelial cell adhesion molecule)
- EPPK1 (epiplakin 1)
- FRMD4A (FERM domain containing 4A)
- FRMD4B (FERM domain containing 4B)
- FZD5 (frizzled class receptor 5)
- GSG1L2 (GSG1 like 2)
- IGSF5 (immunoglobulin superfamily member 5)
- JAML
- LIN7A (lin-7 homolog A, crumbs cell polarity complex component)
- LIN7B (lin-7 homolog B, crumbs cell polarity complex component)
- LIN7C (lin-7 homolog C, crumbs cell polarity complex component)
- LOC112444630 (putative claudin-24)
- MAGI1 (membrane associated guanylate kinase, WW and PDZ domain containing 1)
- MAGI2 (membrane associated guanylate kinase, WW and PDZ domain containing 2)
- MARVELD2 (MARVEL domain containing 2)
- MPDZ (multiple PDZ domain crumbs cell polarity complex component)
- MPP7 (MAGUK p55 scaffold protein 7)
- MXRA8 (matrix remodeling associated 8)
- NPHP1 (nephrocystin 1)
- OCEL1 (occludin/ELL domain containing 1)
- OCLN (occludin)
- PALS1 (protein associated with LIN7 1, MAGUK p55 family member)
- PARD3 (par-3 family cell polarity regulator)
- PARD3B (par-3 family cell polarity regulator beta)
- PARD6A (par-6 family cell polarity regulator alpha)
- PARD6B (par-6 family cell polarity regulator beta)
- PDCD6IP (programmed cell death 6 interacting protein)
- POPDC1 (popeye domain cAMP effector 1)
- POPDC3 (popeye domain cAMP effector 3)
- RAB13 (RAB13, member RAS oncogene family)
- RAP2C (RAP2C, member of RAS oncogene family)
- RIGI (RNA sensor RIG-I)
- RPGRIP1L (RPGRIP1 like)
- SH3BP1 (SH3 domain binding protein 1)
- STRN (striatin)
- SYMPK (symplekin scaffold protein)
- TACSTD2 (tumor associated calcium signal transducer 2)
- TBCD (tubulin folding cofactor D)
- TGFBR1 (transforming growth factor beta receptor 1)
- TJP1
- TJP2
- TJP3
- TRAF4 (TNF receptor associated factor 4)
- UBN1 (ubinuclein 1)
- VAPA (VAMP associated protein A)
- VASP (vasodilator stimulated phosphoprotein)
- WNK3 (WNK lysine deficient protein kinase 3)
- WNK4 (WNK lysine deficient protein kinase 4)

GO term: tight junction
A cell-cell junction that seals cells together in an epithelium in a way that prevents even small molecules from leaking from one side of the sheet to the other.
Identifier: GO:0070160
Synonyms: occluding cell junction; occluding junction
Parent terms: is a cell-cell junction
Child terms with annotated genes: bicellular tight junction (96); tricellular tight junction (2)
